# glutaminyl-tRNAGln biosynthesis via transamidation

Organism: Arabidopsis thaliana
Source: Gene Ontology annotations
Aspect: biological process
Evidence codes: IBA biological aspect of ancestor; IEA electronic annotation

A tRNA aminoacylation process in which glutaminyl-tRNAGln is formed by a tRNA-dependent two-step pathway. In the first step a non-discriminating glutamyl-tRNAGlx synthetase generates the misacylated L-glutamyl-tRNAGln species, and in the second step it is amidated to the correctly charged L-glutaminyl-tRNAGln by a glutamyl-tRNAGln amidotransferase.

Genes annotated directly (3):
- AT3G25660 (Amidase family protein): involved in, IEA
- AT4G32915 (glutamyl-tRNA(Gln) amidotransferase subunit C): involved in, IBA; IEA
- GATB (GLU-ADT subunit B): involved in, IBA; IEA

Identifier: GO:0070681
Parent terms: is a tRNA aminoacylation
